# response to wounding

Organism: Xenopus tropicalis
Source: Gene Ontology annotations
Aspect: biological process
Evidence codes: IBA biological aspect of ancestor

Any process that results in a change in state or activity of a cell or an organism (in terms of movement, secretion, enzyme production, gene expression, etc.) as a result of a stimulus indicating damage to the organism.

Genes annotated directly (3):
- ankrd22 (ankyrin repeat domain 22): involved in, IBA
- nrp1 (neuropilin 1): involved in, IBA
- fgfr1op2 (FGFR1 oncogene partner 2): involved in, IBA

Further genes annotated to more specific terms (84):
f2r rhoa rhoc LOC100490846 proz proc.2 tfpi2 fgg axl eppk1 plec fermt3 sarm1 LOC100492943 LOC100495707 plg f2 LOC100485272 spib il22ra1 fgb LOC100487361 fgl1a trim72 angpt1
angptl1 angptl7 evpl f13a1 arhgef19 LOC100486832 fga notch2 f10 angpt2 LOC100490589 angptl4 f7 serpina10 adra2c f2rl1 f12 fgl1b p2ry12 angptl3 cd40lg dysf LOC101730283 f3 vkorc1
hgfac fgf10 LOC100495047 LOC100491016 dysfl angptl6 cspg5 hpse myof dst ppl prcp f2rl2 il10rb mfap4.2 arhgap24 vwf itgb3 dcbld2 flrt3 macf1 morn4 angptl2 srf serpind1
ifnar1 rhoa.2 f2rl3 LOC116408674 p2ry1 tlr3 proc syt7 f9

Identifier: GO:0009611
Synonyms: physiological response to wounding
Parent terms: is a response to stress
Child terms with annotated genes: wound healing (79); response to axon injury (4); inflammatory response to wounding (1)
